Organism: Mus musculus (genes given as human orthologs)
Source: Harmonizome dataset MPO Gene-Phenotype Associations
Set type: phenotype
Association: gene-phenotype associations from phenotyping studies of knockout mice
Measurement: association by various assays depending on phenotype

Genes (7):
BATF, CARD11, FOXP3, IL2, LAIR1, MAP3K14, TOX

Set: abnormal cd4-positive, cd25-positive, alpha-beta regulatory t cell morphology
A structural anomaly of a CD4-positive, CD25-positive, alpha-beta T cell. These cells are regulatory T cells. (Human Phenotype Ontology, HP_0030334)
Link: http://www.informatics.jax.org/searches/Phat.cgi?id=MP:0008397
